Organism: Homo sapiens
Source: KEA3, STRING library
Content: functional partners from STRING

Associated proteins (656):
A1BG-AS1, ABCF1, ABL1, ABRAXAS2, ACVR2A, ADCY10, ADCY9, ADCYAP1, ADORA2A, ADORA2B, AJUBA, AK2, AK3, AKAP12, AKT1, AKT2, AKT3, AKTIP, AMOT, AMOTL1, AMOTL2, ANKRD1, AP3B1, AP3D1, APBB1IP,
APPL1, ARAF, AREG, ARHGAP29, ARHGEF6, ARHGEF7, ARL1, ASAP2, ASH1L, ATE1, ATM, AURKA, AURKB, AURKC, AXIN1, B3GNT2, BCL2L1, BCL2L11, BECN1, BIRC2, BIRC3, BIRC5, BIRC6, BIRC7, BIRC8,
BLK, BMP2, BMP4, BOK, BRAF, BRSK1, BRSK2, BTRC, CAMK1, CAMK1D, CAMK1G, CAMK2D, CAMK4, CAPZB, CARD11, CARMIL2, CASP2, CASP3, CASP7, CASP8, CBX2, CBX4, CBX6, CBX7, CBX8,
CCBE1, CCDC120, CCN1, CCN2, CCNA2, CCNB1, CCNB2, CCND1, CCND2, CCNE1, CCNE2, CCNG1, CD9, CDC37, CDC42, CDCP1, CDH1, CDH23, CDK1, CDK10, CDK15, CDK16, CDK17, CDK18, CDK2,
CDK3, CDK4, CDK6, CDK9, CDKL1, CDKL2, CDKL4, CFL1, CHD6, CHEK1, CHEK2, CLINT1, CNKSR1, CORO1A, CORO1B, CORO1C, CORO2A, CORO2B, CORO6, CPQ, CRB1, CRB2, CREB1, CRIP1, CRIP2,
CRIP3, CRYBG1, CSK, CSN1S1, CSNK1D, CSNK1E, CSRP1, CSRP2, CSRP3, CST7, CTNNA1, CTNNB1, CTPS1, CTSO, CTTNBP2NL, CXCR4, DAPK2, DAPK3, DAXX, DCHS1, DCHS2, DGKI, DHH, DIAPH1, DKK1,
DKK2, DKK3, DKK4, DLG1, DLG2, DLG3, DLG4, DNAJC6, DNM2, DOCK2, DOCK4, DOCK8, DRC10, DSTN, DUSP16, DUSP3, DUSP8, DVL1, DVL2, DYRK2, EDIL3, EEA1, EGF, EGFR, ENAH,
EPS15, ERBB2, ERBB3, ERBB4, ERBIN, ERC1, ERCC3, ESM1, EVL, EZR, FAM149A, FASLG, FASTKD4, FAT1, FAT3, FAT4, FBLIM1, FBXW11, FDX1, FERMT3, FGF13, FGFR1OP2, FGGY, FJX1, FOXO1,
FOXO3, FOXO4, FOXO6, FRAT2, FRK, FRMD1, FRMD4A, FRMD4B, FRMD6, FRMPD2, FXR1, FYN, FYRD1, FZD10, FZD3, FZD4, FZD9, G6PC3, GABARAPL1, GAPDH, GATA2, GFER, GIGYF1, GIT1, GIT2,
GLI1, GLI2, GLI3, GOLGA6L2, GPR21, GPR52, GSK3B, H1-0, H2AX, H2BC21, HACE1, HAX1, HCK, HEMGN, HESX1, HPGDS, HRAS, HTR2C, IDH1, IHH, IL2RG, ILK, INAVA, IRAK4, ISG20,
ITCH, ITPKA, ITPKB, JAG1, JAG2, JAK3, KCNS1, KCNS2, KIF2A, KIF2C, KIF3B, KIF3C, KIF5B, KIN, KLF16, KLF9, KMT2B, KMT2C, KMT2D, KRAS, LAMC2, LAMP3, LAPTM4A, LATS1, LATS2,
LCAT, LCK, LCP1, LIMA1, LIMD1, LIMD2, LIME1, LIMK1, LIMS2, LLGL1, LLGL2, LMF1, LPIN2, LPP, LRRC1, LRRC7, LYN, MAGI1, MAGI2, MAGI3, MAGIX, MAGT1, MAP1B, MAP1S, MAP2K4,
MAP3K8, MAPK1, MAPK10, MAPK11, MAPK12, MAPK13, MAPK14, MAPK15, MAPK3, MAPK8, MAPK8IP3, MAPK9, MAPKAPK2, MAPKAPK3, MAPKAPK5, MARCHF1, MARK1, MARK2, MARK3, MAST1, MATN2, MBP, MCM4, MDH2, MEGF10,
MEGF11, MEGF6, MFN2, MICAL1, MICAL2, MICAL3, MKNK2, MOB1A, MOB1B, MOB2, MOB3A, MOB3B, MOB3C, MOB4, MOK, MOS, MOXD1, MPDZ, MPZL3, MRPL32, MSN, MST1, MTFR2, MTRNR2L8, MUC7,
MX2, MYC, MYLK4, MYO1A, MYO1B, MYO1C, MYO1D, MYO1G, MYO1H, MYO9B, NAIP, NCOA6, NEGR1, NEK2, NEK3, NEK6, NEK7, NEK9, NEURL4, NF1, NF2, NHSL1, NIM1K, NOTCH1, NOTCH2,
NOTCH2NLA, NOTCH3, NOTUM, NPAS3, NPHP4, NPHS1, NRAS, NRBP1, NRBP2, NUAK1, NUAK2, OR2Y1, OSBPL8, OXSR1, PAK1, PAK4, PALS1, PARD3, PATJ, PBX1, PBX2, PBX3, PBX4, PCIF1, PCMT1,
PDCD10, PDIK1L, PDPK1, PEAR1, PEX1, PHKG1, PHKG2, PHLPP1, PIDD1, PIM1, PIM2, PIM3, PIP5K1C, PKIG, PLA2G15, PLCB3, PNCK, PPP1R12A, PPP2CA, PPP2CB, PPP2R1A, PPP2R1B, PPP3CC, PPP5C, PPP5D1P,
PRAF2, PRKAA1, PRKAA2, PRKACA, PRKACB, PRKACG, PRKAR1A, PRKAR1B, PRKAR2A, PRKAR2B, PRKCI, PRKG1, PRKG2, PRKX, PRLHR, PRMT1, PRPSAP1, PRTN3, PSKH1, PSKH2, PTEN, PTPN13, PTPN14, PTPN21, PTPN3,
PTPN4, PTPRC, PTPRD, PTPRR, PUM1, PUM2, RAB12, RAB8A, RAF1, RASIP1, RASSF1, RASSF10, RASSF2, RASSF3, RASSF4, RASSF5, RASSF6, RBBP4, RBM12, RBM12B, RBPJ, RBPJL, RCAN1, RCAN2, RCAN3,
RDX, RFXANK, RHOA, RHOB, RHOC, RHOH, RIMS4, RIPK4, RNF8, ROCK1, RPS4X, RPS6KB1, RPS6KB2, RYK, S100A13, S100A2, S100A4, SAT2, SAV1, SCARF1, SCARF2, SCRIB, SDHB, SERINC2, SERINC3,
SETBP1, SGK1, SGK2, SGK3, SGMS1, SH2D1A, SHH, SHROOM1, SHROOM2, SHROOM3, SIK2, SIK3, SIRT1, SKAP1, SLC22A17, SLC25A3, SLC38A6, SLC66A1, SLMAP, SMAD1, SMAD2, SMAD3, SMAD5, SMAD9, SMARCA2,
SMARCA4, SMURF1, SNCAIP, SNX5, SOD2, SPAG9, SPATA25, SPRED1, SPRED2, SPRED3, SRC, SRPK3, SSH2, SSNA1, STAB1, STAB2, STAT3, STAT5B, STK11, STK17A, STK17B, STK24, STK25, STK26, STK3,
STK32A, STK32B, STK32C, STK33, STK38, STK38L, STK39, STRADA, STRIP1, STRIP2, STRN, STRN3, STRN4, STX11, TAFAZZIN, TAOK1, TAOK2, TAOK3, TBX5, TCF7L2, TEAD1, TEAD2, TEAD3, TEAD4, TEN1-CDK3,
THAP12, TJP1, TMA16, TMC6, TMC8, TMEM185B, TNFAIP6, TNK1, TNK2, TNNC1, TNS2, TP53, TP63, TP73, TRAK2, TRIP12, TRIP6, TSC22D1, TSC22D2, TSC22D3, TSC22D4, TSHZ2, TSSK1B, TSSK2, TSSK3,
TSSK4, TSSK6, TST, TTC14, TXNDC12, TXNDC9, UBA1, UBA6, UBA7, UNC45A, USP36, USP4, USP42, USP7, VASP, VGLL1, VGLL4, VPS13B, VPS25, WBP2, WBP2NL, WFDC10A, WFDC5, WNT1, WNT2,
WNT2B, WNT3, WNT3A, WNT4, WNT5A, WNT5B, WNT8A, WNT9A, WNT9B, WTIP, WWC1, WWC2, WWC3, WWTR1, XIAP, XPO6, YAP1, YES1, YJU2B, YWHAB, YWHAG, YY1AP1, ZBED1, ZNF133, ZNF335,
ZNF461, ZNF618, ZNF695, ZNF738, ZNF793, ZYX

Kinase: STK4 (serine/threonine kinase 4)
